# Atg12 transferase activity (GO:0019777)

Organism: Homo sapiens
Source: miEAA, GO Annotations indirect mature

microRNAs (31):
hsa-miR-3198, hsa-miR-6873-3p, hsa-miR-8485, hsa-miR-216b-3p, hsa-miR-10a-5p, hsa-miR-603, hsa-miR-6794-3p, hsa-miR-383-5p, hsa-miR-362-3p, hsa-miR-4309, hsa-miR-130b-5p, hsa-miR-4756-3p, hsa-miR-4639-3p, hsa-miR-181a-5p, hsa-miR-9-5p, hsa-miR-3680-5p, hsa-miR-192-5p, hsa-miR-653-5p, hsa-miR-6817-3p, hsa-miR-215-5p, hsa-miR-7110-3p, hsa-miR-382-5p, hsa-miR-329-3p, hsa-miR-155-5p, hsa-miR-342-3p,
hsa-miR-7850-5p, hsa-miR-4772-5p, hsa-miR-3941, hsa-miR-4789-3p, hsa-miR-4753-3p, hsa-miR-3919
